# retinitis pigmentosa 51

Organism: Drosophila melanogaster
Source: Alliance of Genome Resources disease annotations
Evidence codes: IEA electronic annotation

A retinitis pigmentosa that has material basis in mutation in the TTC8 gene on chromosome 14q31.

Associated genes (1):
- BBS8 (Bardet-Biedl syndrome 8): implicated via orthology, IEA based on TTC8 (Hsa)

Identifier: DOID:0110398
Synonyms: RP51
Parent terms: is a retinitis pigmentosa
